Relations of Homo sapiens PIP5K1A in curated interaction databases, through Pathway Commons

PIP5K1A interacts with ABT1 (BioGRID) [PMID 33961781]; AGRN (BioGRID) [PMID 29872149]; AHCYL2 (IntAct/BioGRID) [PMID 28514442, 33961781]; ALDH1A1 (BioGRID) [PMID 35271311]; APBA1 (BioGRID) [PMID 33961781]; APP (BioGRID) [PMID 21832049]; ARF1 (HPRD) [PMID 10747863]; ARF5 (HPRD) [PMID 10589680]; ARF6 (BioGRID/HPRD) [PMID 10589680, 34079125]; ARHGAP22 (IntAct/BioGRID) [PMID 28514442, 33961781]; ARIH1 (IntAct/BioGRID) [PMID 27565346, 28514442, 33961781]; ARL14 (IntAct) [PMID 21458045]; ATF2 (BIND) [PMID 15546613]; ATPAF2 (BioGRID) [PMID 35831314]; BRAF (BioGRID) [PMID 27034005]; BTK (HPRD) [PMID 14614854, 15046600]; C11orf52 (BioGRID) [PMID 34079125]; C9orf78 (BioGRID) [PMID 35241646]; CADPS (IntAct/HPRD) [PMID 16169070]; CAMK2A (BioGRID) [PMID 33961781]; CAMK2D (IntAct/BioGRID) [PMID 28514442, 33961781]; CAPN2 (BioGRID) [PMID 33961781]; CASP3 (HPRD) [PMID 11042212]; CASP8 (IntAct) [PMID 34591642]; CAV1 (BioGRID) [PMID 34079125].
PIP5K1A interacts with CCDC85A (BioGRID) [PMID 33961781]; CCDC97 (IntAct/BioGRID) [PMID 28514442, 33961781]; CD6 (BioGRID) [PMID 33961781]; CENPB (IntAct/BioGRID) [PMID 26186194, 28514442]; CFTR (IntAct) [PMID 36012204]; CPSF1 (BioGRID) [PMID 35831314]; CPSF2 (DIP) [PMID 18288197]; CPSF3 (DIP) [PMID 18288197]; CSNK1A1 (BioGRID) [PMID 22939629, 35831314]; CSTF2 (DIP) [PMID 18288197]; CXADR (BioGRID) [PMID 34079125]; DCAF5 (IntAct/BioGRID) [PMID 26186194, 28514442]; DGKZ (BioGRID) [PMID 33961781]; DNAJA2 (BioGRID) [PMID 33961781]; DNAJC5 (BioGRID) [PMID 33957083]; DYNC1I2 (BioGRID) [PMID 35831314]; E2F1 (BIND) [PMID 11799066, 11799067, 15706352, 15731768]; E2F2 (BIND) [PMID 15706352]; E2F3 (BIND) [PMID 15706352]; E2F4 (BIND) [PMID 11799066, 11799067, 15525513, 15706352, 15782160, 15861133]; EGFR (BioGRID) [PMID 1845983]; EGR2 (BIND) [PMID 11909874]; EGR3 (BIND) [PMID 11909874]; FLNC (BioGRID) [PMID 26186194]; FOXM1 (BIND) [PMID 15654331].
PIP5K1A interacts with FRYL (BioGRID) [PMID 33961781]; FTL (BioGRID) [PMID 33961781]; FZR1 (BioGRID) [PMID 33306668]; GCH1 (BioGRID) [PMID 33961781]; GFOD1 (IntAct/BioGRID) [PMID 26186194, 28514442, 33961781]; GJA1 (BioGRID) [PMID 34079125]; GPC3 (IntAct/BioGRID) [PMID 26186194, 28514442]; GPR156 (IntAct/BioGRID) [PMID 28514442, 33961781]; H2AC11 (BioGRID) [PMID 33961781]; H2AC13 (BioGRID) [PMID 33961781]; H2AC15 (BioGRID) [PMID 33961781]; H2AC16 (BioGRID) [PMID 33961781]; H2AC17 (BioGRID) [PMID 33961781]; H2AC4 (BioGRID) [PMID 27248496]; H2AC8 (BioGRID) [PMID 27248496]; H2BC3 (BioGRID) [PMID 27248496]; HEATR3 (BioGRID) [PMID 33961781]; HECW2 (BioGRID) [PMID 24163370]; HEXIM1 (BioGRID) [PMID 29845934]; HNF4A (BIND) [PMID 14988562]; HNRNPH1 (BioGRID) [PMID 26760575]; HNRNPL (BioGRID) [PMID 28611215]; HRAS (IntAct/BioGRID) [PMID 30194290]; HSPA1A (BioGRID) [PMID 32687490]; HSPA1B (BioGRID) [PMID 32687490].
PIP5K1A interacts with HSPA7 (BioGRID) [PMID 32687490]; HTATSF1 (BioGRID) [PMID 26186194]; IMPDH1 (IntAct/BioGRID) [PMID 28514442, 33961781]; IMPDH2 (BioGRID) [PMID 33961781]; ITGB1BP2 (IntAct/BioGRID) [PMID 25036637]; JARID2 (BIND) [PMID 15542826]; JUN (BIND) [PMID 15546613]; KBTBD7 (IntAct/BioGRID) [PMID 28514442, 33961781]; KCNJ2 (IntAct) [PMID 32541000]; KCTD17 (IntAct/BioGRID) [PMID 26186194, 28514442, 33961781]; KDM5A (BIND) [PMID 15949438]; KIAA1549 (BioGRID) [PMID 27034005]; KLHDC3 (IntAct/BioGRID) [PMID 28514442, 33961781]; KRAS (IntAct/BioGRID) [PMID 30194290, 34079125]; LAMP1 (BioGRID) [PMID 34079125]; LAMP2 (BioGRID) [PMID 34079125]; LAMTOR1 (BioGRID) [PMID 34079125]; LARP7 (BioGRID) [PMID 29845934]; LIN28A (IntAct) [PMID 34816099]; LRRK2 (IntAct) [PMID 31046837]; LYN (BioGRID) [PMID 34079125]; MAGEB2 (BioGRID) [PMID 33961781]; MAP1LC3B (BioGRID) [PMID 33545068]; MAP4K2 (BioGRID) [PMID 32640226]; MAPT (IntAct) [PMID 35063084].
PIP5K1A interacts with MARCKS (BioGRID) [PMID 34079125]; MBD1 (BIND) [PMID 14633992]; MECP2 (BIND) [PMID 14633992]; MED4 (IntAct/BioGRID) [PMID 25281560]; MED6 (BIND) [PMID 15808511]; MIR140 (BioGRID) [PMID 28431233]; MIR34B (BioGRID) [PMID 28431233]; MOV10 (BioGRID) [PMID 22658674]; MTMR4 (BioGRID) [PMID 28675297]; MYH9 (IntAct/BioGRID) [PMID 26496610]; NEDD4 (BioGRID) [PMID 29851245]; NHLRC2 (BioGRID) [PMID 30397336]; NRAS (IntAct) [PMID 30194290]; NRP1 (IntAct/BioGRID) [PMID 26186194, 28514442]; NRXN3 (IntAct/BioGRID) [PMID 26186194, 28514442]; NXF1 (BioGRID) [PMID 22658674]; PARP1 (BIND/BioGRID) [PMID 15808511, 35271311]; PELP1 (BioGRID) [PMID 26186194]; PER2 (BioGRID) [PMID 33961781]; PFDN2 (IntAct/BioGRID) [PMID 28514442, 33961781]; PGBD5 (BioGRID) [PMID 33961781]; PIP4K2A (IntAct/BioGRID) [PMID 28514442, 33961781]; PIP5K1C (IntAct/BioGRID) [PMID 26186194, 28514442]; PIP5K1P1 (BioGRID) [PMID 33961781]; PIP5KL1 (BioGRID/HPRD) [PMID 14701839].
PIP5K1A interacts with PIPSL (BioGRID) [PMID 33961781]; PLD1 (HPRD) [PMID 11032811]; PLD2 (HPRD) [PMID 11032811]; PLXDC2 (BioGRID) [PMID 33961781]; POLR2A (BIND) [PMID 15899964]; PREX1 (BioGRID) [PMID 33961781]; PRKCA (IntAct/BioGRID) [PMID 28514442, 33961781]; PRKN (BioGRID) [PMID 35256949]; PRPS2 (BioGRID) [PMID 33961781]; PTGES3 (BioGRID) [PMID 33961781]; RAB2A (BioGRID) [PMID 34079125]; RAB35 (BioGRID) [PMID 34079125]; RABGGTB (IntAct/BioGRID) [PMID 26186194, 28514442, 33961781]; RAC1 (BioGRID) [PMID 31871319]; RAC2 (BioGRID) [PMID 31871319]; RAC3 (BioGRID) [PMID 31871319]; RAD21 (IntAct/BioGRID) [PMID 26186194, 28514442]; RB1 (BIND) [PMID 15949438]; RBL2 (BIND) [PMID 15525513, 15861133]; RC3H1 (BioGRID) [PMID 30209976]; RECQL4 (BioGRID) [PMID 29229926]; RHOB (BioGRID) [PMID 34079125]; RHOBTB1 (BIND) [PMID 15949438]; RHOF (BioGRID) [PMID 31871319]; RHOG (BioGRID) [PMID 31871319].
PIP5K1A interacts with RHOJ (BioGRID) [PMID 31871319]; RHOQ (BioGRID) [PMID 31871319]; RHOU (BioGRID) [PMID 26598620]; RPL10 (IntAct/BioGRID) [PMID 26496610]; RPS16 (BioGRID) [PMID 33961781]; RUNDC3A (BioGRID) [PMID 33961781]; SERBP1 (BioGRID) [PMID 28695742]; SIRT1 (BioGRID) [PMID 23382074]; SKAP1 (BioGRID) [PMID 26186194]; SMARCA4 (BIND) [PMID 15780937]; SMURF1 (BioGRID) [PMID 28581524]; SNAPC1 (BioGRID) [PMID 33961781]; SNAPC3 (BioGRID) [PMID 33961781]; SNAPC4 (BioGRID) [PMID 33961781]; SNRNP70 (BioGRID) [PMID 29802200]; SNX27 (BioGRID) [PMID 34315543]; SRSF6 (BioGRID) [PMID 33961781]; STAG2 (IntAct/BioGRID) [PMID 26186194, 28514442]; STAU1 (BioGRID) [PMID 36232890]; STX7 (BioGRID) [PMID 34079125]; SYMPK (DIP) [PMID 18288197]; TAF1 (BIND) [PMID 15899964, 15988478]; TEC (HPRD) [PMID 14614854]; TGFBR3 (IntAct/BioGRID) [PMID 26186194, 28514442]; THRA (BIND) [PMID 15808511].
PIP5K1A interacts with TLR9 (DIP) [PMID 27398910]; TMED9 (BioGRID) [PMID 33961781]; TRIM25 (BioGRID) [PMID 29117863]; TRIM41 (IntAct/BioGRID) [PMID 26186194, 28514442]; TUT1 (IntAct/DIP) [PMID 18288197]; UBE2O (BioGRID) [PMID 36273042]; ZBTB33 (BIND) [PMID 15543138]; ZBTB7C (BioGRID) [PMID 33961781]; ZC3H18 (IntAct/BioGRID) [PMID 28514442, 33961781]; ZKSCAN8 (BioGRID) [PMID 33961781]; ZNF467 (BioGRID) [PMID 33961781]; ZNF653 (BioGRID) [PMID 33961781]; ZRANB1 (BioGRID) [PMID 35944360]; ZSCAN31 (IntAct/BioGRID) [PMID 28514442, 33961781].